hexapeptide
Homo sapiens, Harmonizome dataset GeneRIF Biological Term Annotations

Set type: biological term
Association: gene-biological term associations from literature-supported statements describing functions of genes
Measurement: association by literature curation

Genes (11):
- APOA1 (apolipoprotein A1)
- CCL19 (C-C motif chemokine ligand 19)
- CCL21 (C-C motif chemokine ligand 21)
- HOXA9 (homeobox A9)
- ITGB3 (integrin subunit beta 3)
- MAPT (microtubule associated protein tau)
- MFGE8 (milk fat globule EGF and factor V/VIII domain containing)
- MT3 (metallothionein 3)
- OXA1L (OXA1L mitochondrial inner membrane insertase)
- PBX1 (PBX homeobox 1)
- PCOLCE2 (procollagen C-endopeptidase enhancer 2)
